Gene set: MP_ABNORMAL_ROSTRAL_MIGRATORY_STREAM_MORPHOLOGY
Species: Mus musculus
Database: MSigDB 2026.2.Mm, Mammalian Phenotype Ontology
Description: any structural anomaly of the transient structure formed by neurons migrating from the subventricular zone into the olfactory bulbs
Exact source: MP:0004279

Members (15):
- Ccdc88a (coiled coil domain containing 88A)
- Cckar (cholecystokinin A receptor)
- Dab1 (disabled 1)
- Dcx (doublecortin)
- Dlx5 (distal-less homeobox 5)
- Fezf1 (Fez family zinc finger 1)
- Id2 (inhibitor of DNA binding 2)
- Lrp8 (low density lipoprotein receptor-related protein 8, apolipoprotein e receptor)
- Npy1r (neuropeptide Y receptor Y1)
- Npy2r (neuropeptide Y receptor Y2)
- Olig3 (oligodendrocyte transcription factor 3)
- Plxnb2 (plexin B2)
- Prok2 (prokineticin 2)
- Reln (reelin)
- Vax1 (ventral anterior homeobox 1)
